Organism: Sus scrofa
Source: Gene Ontology annotations
Aspect: cellular component
Evidence codes: IEA electronic annotation

Genes annotated directly (1):
- GRIK2 (glutamate ionotropic receptor kainate type subunit 2): is active in, IEA

GO term: mossy fiber rosette
A synapse of a mossy fiber onto the dendrite of a granule cell; each mossy fiber can have up to 50 rosettes.
Identifier: GO:0097471
Synonyms: cerebellar mossy fiber to granule cell synapse
Parent terms: is a asymmetric synapse
